GMEB1 (glucocorticoid modulatory element binding protein 1)
Homo sapiens, ChEA3 tissue library, fibroblast

Content: genes co-expressed with the factor in samples of this tissue

Co-expressed genes (300):
RAB6C, RASSF9, PNLIPP1, TMEM168, PAICSP1, RP11-346C16.4, CEP76, ACTG1P23, PAXIP1, KCNN1, HCFC1R1, ZNF177, FAM197Y7, FAM197Y3, AGO4, BEND2, CXXC5, GRM1, ACTA1, SLC44A4, FAM135A, PCDHB9, RPL26P19, RP11-147I3.1, AC079753.4,
EID2B, MAP2K7, QTRT2, IQANK1, CDH26, SYNJ2BP, TFEB, MIEF2, SEPTIN7P9, CNDP1, PRR27, TLR10, RPL30P15, PYHIN1, BDNF, IL2RG, FAM78B, NCR1, FOXH1, LYZ, ACTR3C, ADAP2, PUDP, SLC46A1, UBE2Q2P1,
DHRS7, RP11-153I24.5, PCDHB13, GRM6, SLC8B1, GID4, SYDE2, ZNF215, CCDC69, NKX6-2, ZNF584, ST20, RP11-365F18.3, RP11-12M9.4, SNAPC4, TADA2B, TEPSIN, TOMM7, CXCR2, RPL30P14, HMGB1P39, PABPC1P11, SLC25A33, RPAP2, RNF214,
MAP4K5, HAUS3, MTND4P35, DISP2, ATP5F1AP2, RP11-331G2.6, SNX20, RPS13P2, LSM7, ASB18, SLC25A25, TREH, CCNI2, UVSSA, MALSU1, HRK, RPS16, ZRANB3, MTND2P12, AC105339.1, C2orf92, CTD-2179L22.1, RAB14, GPX1P1, EMILIN3,
MILR1, KICS2, KLC4, NDRG3, PRELID2, SAG, PIDD1, GATD1, ARFGEF3, MEFV, ZNF808, THG1L, POLR2J3, NUDT16L1, CCDC144CP, SNCG, RHOXF2B, SRP54-AS1, ZNF567, RP11-346I3.2, CROCCP3, VSIG1, LDB3, AC008686.1, AGBL4,
CALN1, SYT17, FAM227B, ANKRD40, TUBGCP6, SPATA21, IAPP, RP11-548H18.2, DRC12, FRA10AC1, TNFSF14, ATG9B, CYLD, ZGRF1, CSPP1, IFITM2, KIAA1671, L3MBTL1, ACOXL, CTD-3088G3.8, CYP4F11, SLC25A17, GPT2, CARM1LP, TSC22D2,
ZFAND3, AP5B1, KIAA1958, CYP46A1, QNG1, ELF2, ONECUT3, POTEI, KAZN, ATP2C2, CSMD1, EBPL, ZNF114, TMPRSS11B, ARHGAP1, ZSCAN5A, NSUN5P2, CCDC38, CEP295, ZNF385A, ZNF347, DOC2A, C1QTNF6, TMEM50B, WNK2,
LRRC47, NACA4P, CCDC27, CLEC16A, RNF39, RP11-461G12.2, TIMM44, ASTN2, PRAF2, ZNF275, AS3MT, CCDC30, ABHD18, CEP41, YWHAQP5, RPL30, SMARCC1, P2RY11, AC063976.7, MYO18A, TSPAN5, SH2D3A, LMOD1, OGG1, ZNF430,
NME7, RP11-617J18.1, RASGRP4, ZBTB8A, ACVR1B, UBE2V2, GAPDHP72, HMGCL, NMNAT1, ZNF212, LRRD1, PLA2G2C, PRKRIP1, DNAI4, CDH3, RIT1, RHBDL2, CRK, ZC3H10, AC019109.1, RP11-288H12.3, SPOUT1, PTCHD1, HPSE, SOWAHC,
CWC25, NARF, SFT2D3, RPL7P9, FAM180B, PRICKLE4, MRPS17, RP11-290O12.1, AZU1, MT-ND2, EML3, PRR5, LRRC28, BNIPL, RP11-15G8.1, TMEM41A, APOBEC3C, NFS1, ZNF716, PDK2, PDHX, SDHA, FBXO44, MT-CYB, ABCC6,
NOL9, UPK3BL1, NEK6, SLC5A5, CUX1, TINCR, ABHD1, FAM184B, SLC12A6, CDKAL1, GFOD2, TKFC, GCC1, FN3KRP, VPS37C, RNF181, GTF3C4, MTDH, GPX7, LANCL3, BCAS1, ORC4, PYGO1, ZNHIT1, IRF2BP2,
PHIP, GPN2, RPL32P3, ZNF724, TXNDC17, HEMK1, CSMD3, TYSND1, AMD1P4, SLC25A14, CMB9-22P13.1, COL13A1, PDXDC2P, PTAFR, PARPBP, SCAI, CD274, LSM2, TRIM44, TOGARAM1, RPP30, MIS18BP1, CATSPERH, TCF7L1, ZNF257
